# abnormal taste sensitivity

Organism: Rattus norvegicus
Source: Rat Genome Database, Mammalian Phenotype annotations

changes in the ability to perceive a particular flavor(s) or suggestion of something imparting a flavor by the chemoreceptors of the gustatory system

Genes whose perturbation gives this phenotype (1):
- Cckar (cholecystokinin A receptor): PMID:16081877

Identifier: MP:0001986
Parent terms: is a abnormal gustatory system physiology
